# Autosomal recessive spastic paraplegia type 9B

Organism: Homo sapiens
Source: Orphanet rare diseases and associated genes

A rare complex hereditary spastic paraplegia characterized by early onset of slowly progressive spastic para- or tetraparesis, increased tendon reflexes, positive Babinski sign, global developmental delay, cognitive impairment, and pseudobulbar palsy. Additional manifestations include dysmorphic facial features, tremor, short stature, and urinary incontinence.

Associated genes (1):
- ALDH18A1 (aldehyde dehydrogenase 18 family member A1): disease-causing germline mutation(s) (loss of function), PMID:26026163

Identifier: ORPHA:447760
Parent terms: is a Autosomal recessive complex spastic paraplegia; is a Rare syndromic intellectual disability without multiple congenital anomalies/dysmorphic syndrome
